Organism: Homo sapiens
Source: Harmonizome dataset GO Biological Process Annotations 2025
Set type: biological process
Association: gene-biological process associations from curated gene annotations
Measurement: association by literature curation

Genes (118):
ABR, ADIPOQ, AGER, APP, ARC, ATP1A2, BAIAP3, BCR, BDNF, BSN, BTBD9, CACNA1A, CACNA1B, CAMK2A, CASK, CDK5, CDKL5, CHRFAM7A, CHRNB2, CHRNB4, CLN3, CLSTN1, CLSTN2, CLSTN3, CNTNAP4,
CPLX1, CPLX2, CPLX3, CPLX4, CX3CR1, DLGAP1, DLGAP2, DLGAP3, DLGAP4, DRD2, DYSF, EIF4EBP2, FER1L5, FMR1, FXR1, GRIA1, GRIA2, GRIA3, GRIA4, GRID1, GRID2, GRIK1, GRIK3, GRIK4, GRIK5,
GRIN3A, GRIN3B, GRM1, GRM2, GRM3, GRM4, GRM5, GRM6, GRM7, GRM8, GSK3B, HCRT, HOMER1, IL1B, IQSEC2, ITGB1, KCNK2, KCNMB4, KCTD13, LGI1, LLGL1, LRP8, LRRC4, LRRC4C, LRRK2,
MAPK8IP2, MCTP1, MCTP2, MEF2C, MYOF, NGF, NLGN1, NLGN2, NLGN3, NLGN4X, NMU, NPAS4, NRG3, NTF3, NTF4, OPHN1, OTOF, PLCL1, PLCL2, PLPPR4, PPP3CA, PTEN, PXK, RELN, RIMS1,
RNF167, SLC12A2, SLC38A1, SLC4A8, SLC6A9, SLC8A2, SLC8A3, SNCAIP, SYN1, SYN3, SYT1, TMEM108, TNF, TPRG1L, TRIO, TSPOAP1, UNC13A, USP46

Gene list: modulation of chemical synaptic transmission
Link: http://amigo.geneontology.org/amigo/term/GO:0050804
